Organism: Homo sapiens
Source: ChEA3 tissue library, lung
Content: genes co-expressed with the factor in samples of this tissue

Co-expressed genes (300):
ACADS UBAP1 DPP7 NR1H2 DEDD2 TNIP2 RNPEPL1 ADCK2 ATP6AP1 ARF1 RNF10 ORAI1 RPS6KA1 TERF2IP TCIRG1 SPATA2L IP6K1 SLC75A1 MAP2K3 FBXL15 AGPAT2 STAT5A FBXW5 KCNA3 CCND3
BTG3 SIAH2 CHST7 PCIF1 CCDC22 ARAF ARID5A FLOT2 PIM1 TAP1 GPR108 GCH1 HLA-C MAF1 CNPY3 PNRC1 STX11 ADIPOR1 GPR137B PIM3 CNOT8 ADORA2A SMPD2 TNFRSF1B ZNF524
KBTBD4 SPSB3 BAK1 RHBDD2 SOWAHD TBC1D10A TBC1D25 CD53 ST6GALNAC4 CORO7 B4GALT3 PLEKHB2 RELB R3HDM4 GRB2 FBXL14 IL10RB ABHD17A MGAT1 HLA-A RAB20 CRKL HLA-B STK40 TREX1
ALAS1 PEF1 CD300A BCL7B CIDEB CDC42SE2 SLC2A3 KAT5 FBXO42 MYO1G GNA13 SELPLG GPAT4 ACP2 SLC35A4 ZC3H3 RASSF1 CYTIP RIN3 PHF1 RETREG3 DNAJB9 TESK2 GUSB UBC
PREP RNH1 CYP27A1 NCK2 EIF1B TNFSF9 ELMO2 SMAP2 RTN4R LYSMD2 OASL S1PR4 NUDT18 PPP3CC PLEKHO2 DENND1C SHISA5 EGLN2 SNAI3 PTGER4 CDKN2AIP RP11-887P2.3 RRAGD NOD2 YWHAH
POR NFATC1 MUL1 TINF2 CYRIA DOK2 CDIPT UNC93B1 FRAT1 RASSF5 B3GALT4 KIAA2013 LDHD ITPRIP RAB33A MFNG BORCS6 ZNF821 CMTM3 ARF6 TMEM183A PPM1M CYFIP2 ABHD14B IL2RG
SLC61A1 SLC49A3 BTG1 FPGS FBXO6 RP11-651P23.4 SECTM1 NSMCE3 FRAT2 CNPPD1 IFNGR2 PIK3AP1 FGR MIIP FAM89A PPP4C LSP1 DOK1 AP5B1 MKRN1 WI2-1896O14.1 YTHDF2 IST1 TMEM115 SARAF
SURF1 RP11-61L23.2 NFKBIE PLCD1 DEF6 DNAJB1 SHARPIN TICAM1 RALGDS THAP11 NHERF1 PIK3R5 EHD1 FBXO7 ARHGDIB SLC25A11 P2RY10 BATF SLC2A6 IL27RA ITGB2 CYBA ZNF410 SIPA1 PITPNC1
GYPC MED16 BCL3 USP20 GNAI2 GMIP ALKBH5 NCF1C MOAP1 SYTL3 SNX20 TMEM109 BMAL1 ATP13A2 SLC25A38 TMUB1 CALHM2 TRABD TEX264 ALG12 RAB8B PFKL MCRIP1 C3AR1 SLA
TWF2 LCP1 DDIT4 MLX PIK3IP1 TRPV2 RP11-577H5.5 HMCES RNASEK PLPBP IGSF8 IRF7 PLEKHF1 ZBED1 ELF1 EFHD2 PILRA DAZAP2 RILP GCHFR ELL ATG9A RPN1 DUSP10 RELA
UCK1 RIPK2 RALY AGTRAP ALOX5AP ADAM8 ZBTB17 MAN2B1 IL10RA PTPN6 AKR7A2 GNA15 SH2D2A MOB3A CCSER2 ZFYVE27 PRKCQ FGD3 RAC2 CTD-2021K4.1 FAM53B GPKOW NRBP1 RNPEP IDUA
MOB2 BCAP31 SHKBP1 ARHGAP45 TPP1 CDKN2C VSIR HBP1 XKR8 MAP3K8 GFI1 CTSD FYN HLA-H SLAIN1 MFF HSPA6 INPP5K FAM107B MAP1LC3B PRKCH TP53I13 GUK1 HERPUD2 RAF1

Transcription factor: ZNF672 (zinc finger protein 672)
